Organism: Homo sapiens
Source: Enrichr library Rummagene signatures
Set type: gene sets mined from supplementary tables of open-access papers
Resource: https://rummagene.com/

Labelled up (71):
ABCB6, ADD1, ARHGEF12, ATG4A, ATP6V0A1, BCAM, BNIP3L, BTRC, CA2, CAST, CDC27, CLCN3, DAAM1, DMTN, EIF2AK1, ELL2, ENDOD1, EPB41, ERMAP, EZH1, FBXO34, FBXO7, FECH, GAPVD1, GCLC,
GMPS, GYPC, H1-0, H4C1, H4C11, H4C12, H4C13, H4C14, H4C15, H4C16, H4C2, H4C3, H4C4, H4C5, H4C6, H4C8, H4C9, ICAM4, KLF3, LAMP2, LPIN2, MBOAT2, MINPP1, NR3C1, PC,
PDZK1IP1, PICALM, PPOX, PPP2R5B, RANBP10, RBM5, SDCBP, SEC14L1, SELENBP1, SLC6A9, SYNJ1, TFDP2, TFRC, TMEM9B, TNRC6B, TOP1, TRAK2, TSPAN5, VEZF1, XK, XPO7

Gene list: PMC5364060-NIHMS808256-supplement-supp table1.xlsx-ST1b-G2M Pathways Up - Genes-Heme Metabolism
Study: PMC5364060
